transmission of nerve impulse
Danio rerio, FishEnrichr library Phenotype GeneRIF Predicted zscore

Set type: genes predicted for the term from their co-expression with genes already linked to it

Genes (76):
adcyap1b, apc, appa, appb, atp6v1aa, bhlhe22, cacna1aa, cacna1ab, cacng2a, camk2g1, camk2n1a, camk2n2b, ccdc136b, cdk5r1b, chd5, clstn1, cntn1b, cplx2a, crhb, diras1a, dkk3a, dmxl2, dpysl3, en2a, eno2,
epha4a, fabp7a, fez1, furinb, fus, gabrb2a, gap43, gja1b, glra1, gsk3ba, kif1b, kif3a, lurap1, macf1a, map1b, mbpa, mlc1, mstna, mtbl, myo18aa, ndrg4, npy, nr2f1a, ntn1b, nxph1,
olfm1a, oxt, pank2, pgk1, pou3f2b, ppp3ca, pvalb7, rac3b, robo2, s100b, s1pr1, scn8aa, shox, slc17a7a, slc1a2b, slc4a4a, slc6a5, snap25a, sptan1, stmn4, synj1, thrb, vat1, wnk1b, zbtb4,
zeb1b
